# spastic tetraplegia

Organism: Homo sapiens
Source: Harmonizome dataset HPO Gene-Disease Associations
Set type: phenotype
Association: gene-phenotype associations by mapping disease genes to disease phenotypes
Measurement: association by data aggregation

Genes (41):
VPS53, AUH, ARX, KANK1, NALCN, STXBP1, ARSA, MOCS1, RAB18, ALS2, CACNA1D, SCN2A, RANBP2, KIF2A, TUBG1, MOCS2, GAD1, NDE1, AP4E1, SEPSECS, SOX2, GLB1, GLYCTK, PDHX, SPTAN1,
LIAS, MCOLN1, SLC16A2, TUBA1A, PHGDH, TBC1D20, COASY, FUCA1, DYNC1H1, AP4M1, ASNS, SOX10, PLA2G6, ELOVL4, MRPS22, KIF5C

Link: http://compbio.charite.de/hpoweb/showterm?id=HP:0002510
